regulation of reactive oxygen species metabolic process
Danio rerio, ZFIN single-gene phenotypes, by affected structure or process

Any process that modulates the frequency, rate or extent of reactive oxygen species metabolic process.

Identifier: GO:2000377
Synonyms: regulation of reactive oxygen species metabolism; regulation of ROS metabolic process
Parent terms: is a regulation of metabolic process
Regulates: regulates reactive oxygen species metabolic process
Child terms with annotated genes: regulation of hydrogen peroxide metabolic process (1)
Aspect: biological process

Genes whose perturbation gives this phenotype (1):
- pink1 (PTEN induced kinase 1): (disrupted) WT + MO5-pink1 ZDB-PUB-130313-12

Further genes annotated to more specific terms (1):
mpx
